Disease: Bardet-Biedl syndrome 12
Species: Xenopus laevis
Database: Alliance of Genome Resources disease annotations
Description: A Bardet-Biedl syndrome that has material basis in homozygous or compound heterozygous mutation in the BBS12 gene on chromosome 4q27.
Identifier: DOID:0110134
Synonyms: Bardet-Biedl syndrome type 12; BBS12; BBS12-related ciliopathy; BBS12-related condition
Parent terms: is a Bardet-Biedl syndrome
Evidence codes: IEA electronic annotation

Associated genes (1):
- bbs12.L (Bardet-Biedl syndrome 12 L homeolog): implicated via orthology, IEA based on BBS12 (Hsa)
